# MS4A1

Organism: Homo sapiens
Source: miEAA, miRTarBase mature

microRNAs (8):
hsa-miR-3911, hsa-miR-6833-5p, hsa-miR-6787-3p, hsa-miR-3065-3p, hsa-miR-644a, hsa-miR-147a, hsa-miR-383-3p, hsa-miR-3190-3p
